spindle organization (GO:0007051)
Homo sapiens, miEAA, GO Annotations indirect mature

microRNAs (260):
hsa-miR-6512-3p, hsa-miR-302a-3p, hsa-miR-4284, hsa-miR-378j, hsa-miR-34a-5p, hsa-miR-3918, hsa-miR-4464, hsa-miR-302c-3p, hsa-miR-585-5p, hsa-miR-873-3p, hsa-miR-621, hsa-miR-6765-3p, hsa-miR-148a-3p, hsa-miR-96-3p, hsa-miR-8082, hsa-miR-498-5p, hsa-miR-3157-5p, hsa-miR-1976, hsa-miR-4768-3p, hsa-miR-624-3p, hsa-miR-1915-5p, hsa-miR-128-3p, hsa-miR-3064-5p, hsa-miR-20b-5p, hsa-miR-627-5p,
hsa-miR-4646-5p, hsa-miR-154-5p, hsa-miR-6801-5p, hsa-miR-5699-3p, hsa-miR-1226-3p, hsa-miR-510-3p, hsa-miR-4674, hsa-miR-26a-5p, hsa-miR-24-3p, hsa-miR-8055, hsa-miR-512-3p, hsa-miR-6733-5p, hsa-miR-204-3p, hsa-miR-526b-3p, hsa-miR-130b-3p, hsa-miR-4279, hsa-miR-30a-5p, hsa-miR-4433a-5p, hsa-miR-193a-3p, hsa-miR-4782-5p, hsa-miR-15b-5p, hsa-miR-518e-5p, hsa-miR-522-5p, hsa-miR-4436b-3p, hsa-miR-520e-3p,
hsa-miR-520c-3p, hsa-miR-186-3p, hsa-miR-20a-5p, hsa-miR-4437, hsa-miR-6849-3p, hsa-let-7b-5p, hsa-miR-6839-5p, hsa-miR-4632-5p, hsa-miR-372-3p, hsa-miR-520a-3p, hsa-miR-6735-5p, hsa-miR-1281, hsa-miR-4421, hsa-miR-6778-3p, hsa-miR-520h, hsa-miR-518d-5p, hsa-miR-193b-5p, hsa-miR-6832-5p, hsa-miR-484, hsa-miR-4290, hsa-miR-4797-5p, hsa-miR-6834-5p, hsa-miR-186-5p, hsa-miR-1226-5p, hsa-miR-619-5p,
hsa-miR-523-5p, hsa-miR-6516-3p, hsa-miR-6864-3p, hsa-miR-4774-3p, hsa-miR-25-3p, hsa-miR-519d-3p, hsa-miR-150-5p, hsa-miR-892a, hsa-miR-581, hsa-let-7e-5p, hsa-miR-3166, hsa-miR-30d-5p, hsa-miR-3127-5p, hsa-miR-1224-3p, hsa-miR-609, hsa-miR-29a-5p, hsa-miR-4252, hsa-miR-3152-5p, hsa-miR-519a-5p, hsa-miR-7845-5p, hsa-miR-411-5p, hsa-miR-4697-3p, hsa-miR-155-5p, hsa-miR-4485-5p, hsa-miR-526a-5p,
hsa-miR-1470, hsa-miR-4433a-3p, hsa-miR-520g-3p, hsa-miR-26b-5p, hsa-miR-494-3p, hsa-miR-30c-5p, hsa-miR-4777-5p, hsa-miR-4721, hsa-miR-4435, hsa-miR-4701-5p, hsa-miR-6084, hsa-miR-483-5p, hsa-miR-3135a, hsa-miR-759, hsa-miR-518f-5p, hsa-miR-876-5p, hsa-miR-6876-5p, hsa-miR-6504-5p, hsa-miR-302d-3p, hsa-miR-5589-5p, hsa-miR-5089-5p, hsa-miR-661, hsa-miR-4302, hsa-miR-4748, hsa-miR-7856-5p,
hsa-miR-6739-5p, hsa-miR-6747-3p, hsa-miR-6829-3p, hsa-miR-4688, hsa-miR-30e-5p, hsa-miR-3622a-3p, hsa-miR-451b, hsa-miR-5685, hsa-miR-562, hsa-miR-5681a, hsa-miR-3616-3p, hsa-miR-215-5p, hsa-miR-4722-3p, hsa-miR-6748-3p, hsa-miR-6818-3p, hsa-miR-6736-3p, hsa-miR-3611, hsa-miR-6507-5p, hsa-miR-367-3p, hsa-miR-6772-5p, hsa-miR-6727-3p, hsa-miR-7849-3p, hsa-miR-10a-5p, hsa-miR-193b-3p, hsa-miR-6743-5p,
hsa-miR-3672, hsa-miR-6733-3p, hsa-let-7i-5p, hsa-miR-103a-3p, hsa-miR-363-3p, hsa-miR-548s, hsa-miR-4534, hsa-miR-7843-5p, hsa-miR-373-3p, hsa-miR-5706, hsa-miR-519b-5p, hsa-miR-4691-3p, hsa-miR-877-3p, hsa-miR-3926, hsa-miR-8076, hsa-miR-106b-5p, hsa-miR-937-5p, hsa-miR-3187-3p, hsa-miR-302b-3p, hsa-miR-4495, hsa-miR-4448, hsa-miR-211-3p, hsa-miR-6872-3p, hsa-miR-6506-5p, hsa-miR-3200-3p,
hsa-miR-3116, hsa-miR-340-5p, hsa-miR-222-3p, hsa-miR-660-3p, hsa-miR-8081, hsa-miR-5587-5p, hsa-miR-21-5p, hsa-miR-17-5p, hsa-miR-8485, hsa-miR-4455, hsa-miR-518c-5p, hsa-miR-1247-3p, hsa-miR-92a-3p, hsa-miR-376a-3p, hsa-miR-6879-5p, hsa-miR-4699-3p, hsa-miR-519c-5p, hsa-miR-7152-5p, hsa-miR-4711-3p, hsa-miR-4731-5p, hsa-miR-4690-3p, hsa-miR-4662a-5p, hsa-miR-6791-3p, hsa-miR-7703, hsa-miR-6734-5p,
hsa-miR-3167, hsa-miR-18a-5p, hsa-miR-1914-5p, hsa-miR-766-3p, hsa-miR-129-1-3p, hsa-miR-125b-5p, hsa-miR-149-5p, hsa-miR-885-3p, hsa-miR-497-3p, hsa-miR-124-3p, hsa-miR-3622b-3p, hsa-miR-769-5p, hsa-miR-4476, hsa-miR-578, hsa-miR-1292-3p, hsa-miR-132-3p, hsa-miR-6836-3p, hsa-miR-93-5p, hsa-miR-106a-5p, hsa-miR-760, hsa-miR-1290, hsa-miR-32-5p, hsa-miR-218-5p, hsa-miR-129-5p, hsa-miR-4326,
hsa-miR-16-5p, hsa-miR-221-3p, hsa-miR-192-5p, hsa-miR-4755-3p, hsa-miR-6779-3p, hsa-miR-137-3p, hsa-miR-183-5p, hsa-miR-5586-3p, hsa-miR-30b-5p, hsa-miR-142-3p, hsa-miR-520d-3p, hsa-miR-520b-3p, hsa-miR-3153, hsa-miR-4463, hsa-miR-508-5p, hsa-miR-5702, hsa-miR-3149, hsa-miR-486-3p, hsa-let-7a-5p, hsa-miR-196a-3p, hsa-miR-4668-5p, hsa-miR-524-5p, hsa-miR-4793-3p, hsa-miR-588, hsa-miR-376a-5p,
hsa-miR-6807-5p, hsa-miR-520c-5p, hsa-miR-1303, hsa-miR-4457, hsa-miR-539-5p, hsa-miR-1296-5p, hsa-miR-6720-5p, hsa-miR-92b-3p, hsa-miR-433-5p, hsa-miR-302e
